# actin nucleation

Organism: Homo sapiens
Source: Harmonizome dataset GO Biological Process Annotations 2025
Set type: biological process
Association: gene-biological process associations from curated gene annotations
Measurement: association by literature curation

The initial step in the formation of an actin filament, in which actin monomers combine to form a new filament. Nucleation is slow relative to the subsequent addition of more monomers to extend the filament. (Gene Ontology, GO_0045010)

Genes (20):
ACTR2, ACTR3, ARPC1A, ARPC1B, ARPC2, ARPC3, ARPC4-TTLL3, ARPC5, ARPC5L, IQGAP2, JMY, LMOD1, LMOD2, LMOD3, MAGEL2, SCIN, TRIM27, WASHC1, WHAMM, WIPF3

Link: http://amigo.geneontology.org/amigo/term/GO:0045010
